abnormal folliculo-stellate cell morphology
Mus musculus (genes given as human orthologs), Harmonizome dataset MPO Gene-Phenotype Associations

any structural anomaly of the star-shaped and follicle-forming cells in the anterior pituitary gland that stain positive for S-100 protein (a marker for FS-cells); ascribed functions include the formation of an extensive and complex tridimentional network, scavenger activity by engulfing degenerated cells, paracrine regulation of endocrine cells by producing various growth factors and cytokines, such as interleukin-6, leukemia inhibitory factor, basic fibroblastic growth factor, vascular endothelial cell growth factor and follistatin, and large-scale inter-cellular communication by means of their long cytoplasmic processes and gap junctions (Mammalian Phenotype Ontology, MP_0013341)

Link: http://www.informatics.jax.org/searches/Phat.cgi?id=MP:0013341
Set type: phenotype
Association: gene-phenotype associations from phenotyping studies of knockout mice
Measurement: association by various assays depending on phenotype

Genes (1):
ANXA1
